Compound: COMPOUND 23 [PMID: 17600705]
Species: Homo sapiens
Database: DGIdb

Targets (4):
- LCK (LCK proto-oncogene, Src family tyrosine kinase): inhibitor; GuideToPharmacology
- LYN (LYN proto-oncogene, Src family tyrosine kinase): inhibitor; GuideToPharmacology
- SYK (spleen associated tyrosine kinase): inhibitor; GuideToPharmacology
- TXK (TXK tyrosine kinase): inhibitor; GuideToPharmacology
